Gene list: Agyria pachygyria polymicrogyria
Species: Homo sapiens
Database: Enrichr library Rare Diseases AutoRIF ARCHS4 Predictions
Set type: genes associated with a disease
Resource: https://amp.pharm.mssm.edu/geneshot/

Genes (200):
ACTG1, ACTR1A, ADGRB2, ADGRL1, AFAP1, AGAP1, AKAP6, ANK2, AP2B1, APBA2, APBB1, APLP1, APP, ARHGAP21, ARHGAP33, ARHGAP35, ATAT1, ATCAY, ATN1, ATP1A3, ATP6V0A1, ATP6V0E2, ATP9A, B3GAT1, B4GALNT4,
B4GAT1, BLCAP, BMERB1, BRSK1, BRSK2, C14orf132, CADM4, CDC42BPB, CDK16, CDK5R1, CELF3, CELSR2, CELSR3, CEP170, CLASP1, CLASP2, CLIP3, CLSTN3, CNTFR, CRMP1, CSNK1E, CTIF, CTNNA2, DAB2IP, DBN1,
DCHS1, DCLK1, DCLK2, DCTN1, DIP2C, DIRAS1, DPYSL3, DPYSL4, DPYSL5, DTX3, DYNC1H1, DYNC1LI2, EIF4G2, ELAVL3, ENC1, ENO2, EPB41L1, FAM131B, FAM168A, FAM171A2, FAM219A, FEZ1, FNBP1L, FSCN1, FXYD6,
GAP43, GDI1, GNAO1, GNB1, GPRIN1, HSDL1, INA, ITSN1, JPT1, KALRN, KCNQ2, KIDINS220, KIF1A, KIF1B, KIF3C, KIF5C, KLC1, KLC2, L1CAM, LLGL1, MAGED1, MAGED4B, MAP1A, MAP1B, MAP2,
MAP4, MAP4K4, MAP6, MAPK8IP1, MAPT, MARCKSL1, MATCAP1, MEGF8, MEIS3, MLLT11, MPP2, MTCL2, MVB12B, MYH10, NACAD, NCAM1, NDFIP1, NDRG4, NEO1, NFASC, NGRN, NISCH, NLGN2, NMNAT2, NOVA1,
NREP, NRXN2, NSG1, NSG2, NYAP1, PAFAH1B1, PCBP4, PCDHGB6, PFN2, PKIA, PLXNA1, PNMA1, PNMA8A, PODXL2, POU3F3, PPFIA2, PPFIA3, PPP2R1A, PPP2R5B, PRR36, PRRC2B, PTPN5, PTPRD, PTPRS, RAB3A,
RAB6B, RBFOX2, REEP2, RIMS3, ROBO1, RP3-403A15.5, RTL8C, RTN1, RTN3, RUFY3, RUSC2, SCRN1, SEPTIN3, SEZ6L2, SLC22A17, SMARCA4, SPIN1, SPTAN1, SPTBN1, SREBF2, ST8SIA2, STMN2, STMN3, STMN4, STOX2,
STXBP1, SV2A, SYT1, SYT11, TAGLN3, TCAF1, TMEM59L, TNKS, TNPO2, TRIM2, TRIO, TTC3, TUBA1A, TUBB, TUBB2A, TUBB2B, TUBB3, UBA1, UCHL1, USP11, USP22, VAT1, YWHAG, YWHAQ, ZFYVE9
